Organism: Homo sapiens
Source: DisGeNET, all sources
Class: Disease or Syndrome

Score 0.1 to 0.3 (9):
- GYS2 (glycogen synthase 2)
- MC2R (melanocortin 2 receptor)
- SLC16A1 (solute carrier family 16 member 1)
- STAR (steroidogenic acute regulatory protein)
- TXNRD2 (thioredoxin reductase 2)
- NNT (nicotinamide nucleotide transhydrogenase)
- ACAD8 (acyl-CoA dehydrogenase family member 8)
- MRAP (melanocortin 2 receptor accessory protein)
- TANGO2 (transport and golgi organization 2 homolog)

Score below 0.1, mostly text-mined (6):
- GH1 (growth hormone 1)
- HADH (hydroxyacyl-CoA dehydrogenase)
- PIK3CA (phosphatidylinositol-4,5-bisphosphate 3-kinase catalytic subunit alpha)
- PIK3CB (phosphatidylinositol-4,5-bisphosphate 3-kinase catalytic subunit beta)
- PIK3CD (phosphatidylinositol-4,5-bisphosphate 3-kinase catalytic subunit delta)
- PIK3CG (phosphatidylinositol-4,5-bisphosphate 3-kinase catalytic subunit gamma)

Disease: Ketotic hypoglycemia
UMLS: C0271713
